Organism: Dictyostelium discoideum
Source: Gene Ontology annotations
Aspect: biological process
Evidence codes: IBA biological aspect of ancestor

Genes annotated directly (1):
- dwwA (WW domain-containing protein): involved in, IBA

Further genes annotated to more specific terms (2):
fam40, corB

GO term: regulation of hippo signaling
Any process that modulates the frequency, rate or extent of hippo signaling.
Identifier: GO:0035330
Synonyms: regulation of hippo signaling pathway
Parent terms: is a regulation of intracellular signal transduction
Regulates: regulates hippo signaling
Child terms with annotated genes: negative regulation of hippo signaling (1); positive regulation of hippo signaling (1)
